ACNE (SEVERE)
Homo sapiens, Enrichr library GWAS Catalog 2025

Set type: genes mapped to variants associated with a trait
Resource: https://www.ebi.ac.uk/gwas

Genes (156):
ABTB3, ADD2, ADORA2A, ALG12, AP5B1, ASCL4, ASPRV1, ATP6V1B1, BANF1, BCL11A, BRD1, CABIN1, CATSPER1, CCDC167, CCDC85B, CD207, CDC42EP2, CDCP1, CFL1, CLEC3B, CLEC4F, CMKLR1, CMTR1, CORO1C, CPNE5,
CRELD2, CST6, CTSW, DDB2, DENND6B, DOCK2, DPF2, DRAP1, EFEMP2, EHBP1L1, EIF1AD, ERI1, EXOSC7, FAM89B, FGD2, FGF2, FIBP, FICD, FIGLA, FOSL1, FOXI1, FRMD8, FST, GAL3ST3, GGT1,
GGT5, GLI2, GSTT1, GUCD1, HDAC10, IL17REL, INSYN2B, ISCU, ITGA1, ITGA2, KAT5, KCNIP1, KCNK7, KCNMB1, KIF15, LAMC2, LARS2, LCP2, LGR6, LHFPL7, LIMD1, LRRC75B, LTBP3, LZTFL1, MAP3K11,
MAPK11, MAPK12, MDGA1, MFHAS1, MLC1, MOCS2, MOV10L1, MTCH1, MUS81, NDUFS4, NKIRAS1, NR1D2, OVOL1, PACS1, PANX2, PAPOLG, PCBP1, PCNX3, PCYOX1, PELO, PI16, PIM1, PIM3, PIWIL3, PLXNB2,
POLA2, PPIL1, PPP1R3B, PPP6R2, PRDM4, PWP1, RELA, RNASEH2C, RNF8, RPL15, RRP15, SACM1L, SART1, SART3, SCYL1, SELENOO, SELL, SELPLG, SEMA4B, SF3B2, SGO1, SGSM1, SIPA1, SLC25A45, SLC6A20,
SNRPD3, SNRPG, SNX32, SPECC1L, SUSD2, TBC1D22B, TGFA, TGFB2, TGM4, THRB, TIA1, TIGD3, TIMCC, TMEM119, TMEM158, TMEM217, TMEM42, TNKS, TRABD, TSGA10IP, TUBGCP6, UBE2E1, UBE2E2, UPB1, VAX2,
WNT10A, WSCD2, ZBED4, ZDHHC3, ZFAND3, ZNRD2
